MKN-45_cell
Homo sapiens, Enrichr library Jensen TISSUES

Set type: genes or proteins expressed in a tissue or cell type
Resource: http://tissues.jensenlab.org/

Genes (12):
- BARHL2 (BarH like homeobox 2)
- CALN1 (calneuron 1)
- HS3ST2 (heparan sulfate-glucosamine 3-sulfotransferase 2)
- ISM1 (isthmin 1)
- LIX1L (limb and CNS expressed 1 like)
- MET (MET proto-oncogene, receptor tyrosine kinase)
- MIR3978 (microRNA 3978)
- NAIF1 (nuclear apoptosis inducing factor 1)
- PABPC4 (poly(A) binding protein cytoplasmic 4)
- PTBP3 (polypyrimidine tract binding protein 3)
- RIOK1 (RIO kinase 1)
- SGCB (sarcoglycan beta)
